Organism: Danio rerio
Source: Gene Ontology annotations
Aspect: molecular function
Evidence codes: IBA biological aspect of ancestor; IEA electronic annotation; ISS sequence or structural similarity

Genes annotated directly (3):
- rpa1 (replication protein A1): enables, IBA
- rad50 (RAD50 homolog, double strand break repair protein): enables, IBA
- stn1 (STN1 subunit of CST complex): enables, IEA; ISS

Further genes annotated to more specific terms (1):
terf2

GO term: single-stranded telomeric DNA binding
Binding to single-stranded telomere-associated DNA.
Identifier: GO:0043047
Synonyms: telomeric ssDNA binding
Parent terms: is a telomeric repeat DNA binding; is a sequence-specific single stranded DNA binding
Child terms with annotated genes: G-rich strand telomeric DNA binding (1)
